hsa-miR-4781-5p
Homo sapiens, Enrichr library TargetScan microRNA 2017

Set type: predicted targets of a microRNA
Resource: http://www.targetscan.org/

Genes (825):
TMEM121 KLRG1 C1RL B3GALT6 GPR17 CPN2 H2AX DIRAS1 OSCAR TOR4A MDM2 LGMN ZDHHC3 ELK1 MUC6 SND1 PGPEP1 SCLY PPARA LRRC46 SF3A2 RETREG3 STARD3 CAMK2B GTPBP1
MPRIP FADS2 ZBTB7A PHF8 KIF26A SPEG CCDC183 HYAL3 PIP5K1C PADI1 CALU BEGAIN SMARCA5 RASAL1 NUDCD3 ADAM11 NADK DBH HTT MAP4 FRMD8 CPLX1 SETBP1 TK1 FKBP8
ERO1B CTSF ACO2 GPR26 ATG2B TNFAIP2 REXO4 PPP1R14C IGF2 ATP1A2 ATG7 AZU1 IFITM10 LRRC15 LSP1 CCDC33 USP40 SRCIN1 CNP USP11 EEIG1 CLMB JADE2 GOSR2 CEP120
ZNF488 RCVRN CTSL CBX6 ZDHHC7 RPA1 METTL8 IQSEC1 EVI5L ATP2B4 PLEKHM1 TIMM44 ZNF213 ORAI2 ERCC4 CHRNA2 NBPF11 KCNC3 TOLLIP PSCA YTHDC2 CDON SRRM3 STRADA KRI1
ASB16-AS1 PLEC IRF2BP1 RUNX1T1 SELPLG CC2D1B NCKAP5L RAB43 CHRNA4 UBA5 OPRM1 STK10 ZC3H7B AQP7 SNAP29 BCORL1 DNAJC30 EGFR PARVA TMEM94 PTPRCAP MTNAP1 C1QTNF1 LDLRAD3 ILF3
RANBP10 WDR81 CIB2 LIMD2 FEZ1 KCNE3 LGI3 SMIM12 DRC11 PRRT1 SLC24A4 FAM219A PTPN14 KRTAP5-7 TCF21 INSL3 USP4 ONECUT2 UBXN2B REXO1 ATG16L1 RIMS4 STPG3 ABLIM2 SOX11
RAMP3 TSPAN18 ZFTA PIP4K2B RAB27A NR5A1 ADCY1 XKR4 N4BP3 ATG4B SPI1 CYB561D1 RABL6 PDPK1 TCF7 ACP2 UQCRB SOCS4 NXPE3 KIF13B LBH DIO3 SIX3 DUSP8 ZBTB39
PRMT2IP RAPGEF3 CABP7 CHRNB2 SLCO5A1 TRMT9B SIRPA MYBPH CAPN15 RAB35 HOXB4 LRPAP1 TLCD3B PAFAH1B1 CD209 NCAM1 ARHGAP26 SNX22 PRMT2 C11orf96 ZBED3 GALNT16 S1PR4 KREMEN1 NPTX2
THY1 ZNF557 TEX261 GNAQ MARVELD2 CD79A MTHFR CITED4 IL17REL FOXK1 MOCS1 BACE1 ARC ARL8A SCRT1 RAB5C CD40 TFDP2 AKAP5 NT5M ALPP TGFB1 PPHLN1 ARHGAP35 UBL5
NXNL1 TCF7L2 SLC9A6 PLIN4 MTHFSD SLC44A2 BIRC5 WNT5A ATG9B LRP3 ASPNAT MACROD1 EIF2AK1 PPDPF PRR18 DENND2B NSD2 FAM81A ENTREP2 ISY1-RAB43 PAFAH1B2 ST3GAL1 PLCB3 ATXN1 CDK10
RAX MINAR1 ARHGEF6 HOXB8 FGFR3 SUN2 SOD3 GSX2 SLC9A4 APBB2 TRIM67 TMEM63A LIPA XXYLT1 EVPLL CACNA2D4 PDXK ZNF701 RBFOX2 C8orf82 NXN TAF9B LRRC32 RAB3IL1 ZFPM1
SLC23A1 ANKRD52 EPS8L3 SLC52A2 DNAJC11 BDH1 C1QL4 MCF2L2 SORL1 RBPMS2 TRAM2 HSPA12A KMT5A ACP3 XKRX PITPNM3 PHC2 CTNNBIP1 MSC ARHGDIA PTGES MEX3A CELF5 COPS7A KPLCE
PTPRN2 IP6K1 SLC46A1 STUM PCGF3 MILR1 S1PR3 SUGP2 PTPRT RAB8B MTMR10 ECEL1 SCAMP1 SGSM1 ZDHHC8 BARX1 VANGL2 FOXP4 RPTOR TMEM59L TLR6 TSPAN14 FAIM2 VCF2 SLC48A1
CACNA1I OTUD6A ADARB2 EZH1 WNK1 ZNF639 PNPO PSAP EBF4 NUAK1 AHRR LYPLA2 DLGAP4 CACNG8 RNF157 RNPEP SEMA4D CHD2 DIPK2B ACVR2B OGDH GLIS2 PTPRS SPRING1 MGRN1
CLEC16A GPR107 MKLN1 PABPC1L2B NBPF14 SEL1L COLGALT2 ARB2A CAVIN1 ADAM22 PADI2 GIPC1 CTIF SPATC1L NXT2 CLEC2L VAT1 CAB39L APOBEC3D TFAP2B SLC29A4 DUSP4 ABHD8 RFLNA SERBP1
MARK2 OBSCN CLDN15 CLIC5 EGR4 B4GALNT3 ZNF747 WBP1L KIF1C PDE10A SIN3B SLC39A8 GATAD2B EHMT1 CANT1 SHISAL1 GLDN ZC3H4 SPRED2 YPEL1 ANKRD23 GJB4 NUFIP2 ANKS6 GPRC5A
PPM1F NPAS3 CNGA2 COXFA4L2 C10orf55 CYP4A11 MVB12B FKBP9 MARF1 PPP1R9A RNF207 SLC4A4 LRP4 MT2A LHX3 L3MBTL2 PRCD FBXW9 DTX2 VANGL1 TBX15 LINC02908 UBE2L3 CPSF4 SLC41A3
GATAD2A C1orf159 PTAR1 TSPAN33 EPB41L4B HIC2 PHLDB1 GZMB EDDM3A C1QL2 JRK NTM URM1 SLC25A10 JAM3 VASH1 ZNF264 ATG101 MMP11 STK35 BACH1 PEAK3 TMEM259 BAIAP2 MMAB
NOD1 KIF21B SEPTIN6 ZNF619 TSPAN17 LBX2 SHOX2 FXYD3 HIPK2 CERS2 HCFC1 P3H3 RPRML KCNJ11 CELSR2 HLTF MAP6D1 ENG SLC1A7 SDC4 SLC38A12 PEX14 RRP7A SIPA1L3 ACOXL
RER1 SLC1A4 FA2H PHETA1 CEP164 DELE1 BCL9 AGAP3 NOS3 GPR132 CABLES1 SURF6 ZNF275 SCN8A EPHB4 LGI2 LDLRAD2 RNASEK CEND1 CERK GYS1 CREB3L2 TCF3 POLR2D ZNF346
PGBDF RAPH1 NOB1 HDAC10 PODXL2 ATXN2L JCHAIN TNNI1 TMEM151B DNAAF9 CIROZ MSI2 CCM2 PSD KLC1 SRRM4 SHB ARL6IP4 HR PRKACA PTBP1 LFNG MAMDC4 ATOSB C10orf105
BRF1 GTF3C1 RNF34 SNX24 ZZEF1 PYGO2 OPRL1 AIF1L AFF1 NFAM1 PEDS1 COL1A2 ABCC6 IKZF1 ALPL TRIM32 TREX1 LGI4 ATP2B2 PHKA2 ADPRHL1 ENTPD8 UBFD1 FAM3A POLR3H
RARG ACVRL1 PABPC1L2A REG3A BOK TBC1D13 R3HDM4 N4BP1 GNG7 JUN TRIM58 ZER1 OPN3 PPIF HIPK4 JPH2 UBE2F CNBP ADRA2A LMNB2 CDHR1 EOLA1 MAPKAPK2 EPHA4 FAM43A
SMG9 KANSL3 CASTOR1 QKI SIGLEC1 VAX1 KIAA1143 DNMBP PEX6 ASB6 SLC45A3 SYT8 SLC17A7 SFMBT2 SIKE1 SCARF2 ABL1 GID8 FAM114A1 NES SLC25A48 ZNF513 SYNDIG1 ADAMTS15 LMTK3
VPS13D FOXP3 BLK JUP SLC35A4 CELF2 GPRIN1 PLD3 MYO1D PMEPA1 KNDC1 FLNA PSAPL1 SLC45A4 BCAS3 QSOX2 HOXB9 HIVEP3 ADGRA2 FNDC1 FCRL1 AKAP6 CLASP1 ERI3 LPO
USP2 RALGAPA2 RALGPS1 SLC12A5 SLC6A2 ZNF827 CCL26 ECHS1 LRP2 S1PR2 PIGL HAUS5 INHBC SMPD3 CUX1 C11orf68 GAL3ST3 ZMIZ1 BAHCC1 KRT77 TPPP PCYT2 MED24 RHOF PAX2
ABLIM1 KANK2 EFHD2 MXD3 FOXO3 CLPP FAM234B ADCY9 GATD1 MAPK8IP3 PRDM16 CD3E HOXD3 SMU1 LCN2 ENAH NHLRC1 ZDHHC9 CRCT1 GNG4 PTPN5 BLOC1S3 TMEM119 TOM1L2 TNRC6B
EPN3 NBPF15 PLIN1 MYLK3 ASAP3 ZNF490 CYP26B1 TRPM8 ATXN7L1 GRM1 NOTCH4 UPF1 CTSA RNF103-CHMP3 NLRP3 MLLT1 EPHA10 TMEM145 FAM78A KCNAB3 GSTM2 DCUN1D2 NUCB1 RAB20 ZNF714
HS3ST4 LARP4B AP5S1 RND1 PIK3CD KIAA0319L CACNA1H UBE2G2 TBC1D14 CDKN2A NFYA TMEM92 KIF26B TNFRSF11A TUBB4A CNTNAP2 RAP1GAP2 MSI1 GNB1L POU3F1 NFIX CCDC50 EHD1 CCDC97 YTHDC1
SLC7A5 TSPAN9 SP2 SRGAP1 IQCE TBX21 CYP2E1 KRT14 DUSP2 SLC39A9 CCND1 CORO7 HSF1 TET2 C3orf70 INCA1 SACK1H SPMIP8 FAM107A GRIN2B CD4 ATP2A2 PABIR3 UNC5B HAAO
RNF166 PHF24 NETO1 COMMD9 CBX4 NPRL3 SEMA6C MCOLN1 SACK1A SRC RAB8A ARNT2 GPR153 BTBD2 WIPI2 STAC3 YPEL3 SLC6A17 RASA4 CX3CL1 ICOSLG SCUBE3 CLU TRAF3 CREBL2
RRAGA H6PD HABP4 TAF4 JADE1 ISYNA1 SIT1 BNC2 HUS1 DGKZ CRPPA FLYWCH1 C3orf18 OSBP VGLL1 ACTN4 ZNF212 NANOS1 PEX5 ELMOD3 NCOR2 RABGEF1 GRB10 VDR BRD1
BDNF RAB1B INPPL1 MEAK7 HOXB5 ANKFY1 PIK3IP1 SH3GL1 PYCR2 WSCD1 NUDT16L1 C2CD2 HIC1 OR2C3 KCNS1 STN1 CRAMP1 KIFC3 GRHL1 KBTBD12 SLC25A45 DIPK1B KIAA0930 CHMP3 RORA
